microRNA set: Gnao1
Species: Mus musculus
Database: miEAA, miRTarBase mature

microRNAs (7):
- mmu-miR-181a-5p
- mmu-miR-149-5p
- mmu-miR-425-5p
- mmu-miR-26a-5p
- mmu-miR-324-3p
- mmu-miR-30e-5p
- mmu-miR-134-5p
